# NR1D2 (nuclear receptor subfamily 1 group D member 2)

Organism: Homo sapiens
Source: ChEA3 tissue library, osteoblast
Content: genes co-expressed with the factor in samples of this tissue

Co-expressed genes (300):
PER3, PTPRG, MAP3K2, ELK4, RAP2A, TBC1D5, TDRD3, FER, MKLN1, ZBTB37, ARHGAP32, PPM1A, ULK2, ZNF624, JMY, RAPGEF2, TEF, BMPR1A, DIS3L, NHLRC2, STAG1, PLEKHM3, SLK, NCOA2, ARHGEF12,
WDR35, ZYG11B, SMAD4, ACAP2, ANKRD12, ZFYVE16, FCHO2, RALGAPA1, SLC30A1, RB1CC1, MYO9A, AHR, PIKFYVE, CAMSAP2, KCNIP4, GALNT1, KIF27, CLCN4, RNF13, CASD1, BNIP2, LRRC58, TMX4, ZNF33A, SP3,
TNKS, SPTLC3, ZBTB44, SESTD1, XRN1, FAM135A, FAT4, RP11-113D6.10, EPC2, ZFYVE9, SHPRH, EYA4, CPLANE1, KIAA1143, SOCS6, HECTD1, ZBTB41, ARHGAP21, JAK2, ZNF148, TRAPPC8, PTPN4, ANKRD10, DDHD1, MED13,
IARS1, ZNF441, SNX13, ARID2, USP34, DMXL1, ANGEL2, SMG1, CENPC, LURAP1L, ZBTB10, ALG10B, ZNF518A, SLFN5, SPG11, PHC3, ZXDB, PDS5A, BEND6, THUMPD1, DCUN1D1, RASGEF1B, ESYT2, TENT2, MATR3,
SPIN1, GLIPR1L1, ANKRD18EP, WASHC4, ATG2B, CFAP97, ARHGAP12, BCL2, FBXL17, TMEM209, PHIP, BRD10, MIER1, CYP1B1, TULP4, SGMS1, FBXO25, FBXL3, SETX, KLHL15, FRS2, RIF1, TOGARAM1, WDFY3, GABPA,
ERCC6L2, TCEA1, EPS15, KMT2C, LRBA, HIPK3, SOS2, ELF2, TRPM7, NR3C1, RNF139, SP4, SPPL2A, AHNAK, PCM1, N4BP2, CDC42BPA, PALS2, EFCAB7, FBXL4, SEC22C, FAM20B, ZNF708, DENND4C, ZCCHC14,
SBF2, INO80D, RAB11FIP2, ZNF638, ZBTB14, PAN3, NSMAF, ZNF559, BMI1, ROCK2, PER2, SNRK, KIDINS220, STRN, USP25, TTBK2, ZFAND4, ZNF529, BLTP1, ALMS1, JMJD1C, APPL1, ZNF573, MDFIC, MTX3,
XPOT, CLOCK, HMCN1, CEP162, ATL3, CHIC1, KIFAP3, SOX4, ZFX, VPS13D, PYGO1, ZNF236, DNAJC13, RP11-484L7.2, RAB33B, USP24, TXNDC16, CCDC171, ZNF136, PDE8A, PLCE1, SECISBP2, ARHGAP5, EGFR, LRRC37A16P,
PIK3R4, SLC66A3, INO80, CLIP1, SMAD5, VPS13B, DSTYK, ZNF845, C2orf69, TANK, PEX1, UBE4A, KLF3, NR2C2, ZNF354C, ZNF621, TAOK1, SEPSECS, ZXDA, GPC6, CNTNAP2, BAG5, DCLK1, SERAC1, RESF1,
NEK1, ADAMTS5, ARL5A, FGF14, FMO5, ZNF214, EBF1, SPOPL, SETBP1, HSPE1P26, PTAR1, ZNF252P, SMARCAD1, ETAA1, SMIM14, ZNF558, RIMS4, ZZZ3, RP11-50E11.2, ZNF615, BRWD1, TEX35, APOL6, KANSL1L, STAG2,
RNF169, ZNF484, PGAP1, ZNF780B, TPK1, ADGB, SNX21, MIB1, ATM, DPP8, S100PBP, PRKD3, ICE2, SIK2, HAPSTR1, CTNNB1, GGNBP1, HDAC4, CSNK1A1, ADCY9, DST, DENND5B, PRDM5, CLIP4, UBR5,
PDE5A, KIAA0232, CGGBP1, ARHGAP28, SYNE1, UBE2D4, SLC35A5, SRGAP2C, ZNF652, GAB1, MIA3, SNX9, GSK3B, ASH1L, CSDE1, NOTCH2, TMEM106B, ZBTB20, CEP350, ALCAM, KRR1, GNPDA2, BICRAL, GLUD1, SOWAHC
